# Headache

Organism: Homo sapiens
Source: Human Phenotype Ontology gene annotations

Cephalgia, or pain sensed in various parts of the head, not confined to the area of distribution of any nerve.

Genes with this phenotype in their diseases (265):
- ACP5: Spondyloenchondrodysplasia (ORPHA:1855, occasional)
- ACTA1: Congenital fiber-type disproportion myopathy (ORPHA:2020, occasional)
- ACTN4 (actinin alpha 4): Hereditary steroid-resistant nephrotic syndrome (ORPHA:656, occasional)
- ADA2: Sneddon syndrome (ORPHA:820, very frequent); Sneddon syndrome (OMIM:182410); deficiency of adenosine deaminase 2 (OMIM:615688)
- ADAR: Aicardi-Goutières syndrome (ORPHA:51, occasional)
- ADRA2B: Familial adult myoclonic epilepsy (ORPHA:86814, occasional)
- AIP: Prolactinoma (ORPHA:2965, frequent); Acromegaly (ORPHA:963, occasional)
- AKT1: Meningioma (ORPHA:2495, frequent)
- ALK: Large/giant congenital melanocytic nevus (ORPHA:626, occasional)
- ALX4: Enlarged parietal foramina (ORPHA:60015, occasional)
- AMER1: osteopathia striata with cranial sclerosis (OMIM:300373, occasional)
- ANKFY1 (ankyrin repeat and FYVE domain containing 1): Hereditary steroid-resistant nephrotic syndrome (ORPHA:656, occasional)
- ANLN: Hereditary steroid-resistant nephrotic syndrome (ORPHA:656, occasional)
- ANO1: moyamoya disease 7 (OMIM:620687)
- AP2S1: familial hypocalciuric hypercalcemia 3 (OMIM:600740, occasional)
- APOL1: Hereditary steroid-resistant nephrotic syndrome (ORPHA:656, occasional)
- APP: ABeta amyloidosis, Dutch type (ORPHA:100006, very frequent)
- ARHGAP24: Hereditary steroid-resistant nephrotic syndrome (ORPHA:656, occasional)
- ARHGDIA (Rho GDP dissociation inhibitor alpha): Hereditary steroid-resistant nephrotic syndrome (ORPHA:656, occasional)
- ASXL1: Systemic mastocytosis with associated hematologic neoplasm (ORPHA:98849, frequent)
- ATP1A2 (ATPase Na+/K+ transporting subunit alpha 2): Alternating hemiplegia of childhood (ORPHA:2131, occasional)
- ATP1A3: Alternating hemiplegia of childhood (ORPHA:2131, occasional)
- ATRX: Cushing disease (ORPHA:96253, occasional)
- AVIL (advillin): Hereditary steroid-resistant nephrotic syndrome (ORPHA:656, occasional)
- BAP1: Meningioma (ORPHA:2495, frequent)
- BCAT2: hypervalinemia and hyperleucine-isoleucinemia (OMIM:618850, 1/1)
- BRAF: Craniopharyngioma (ORPHA:54595, frequent); Cushing disease (ORPHA:96253, occasional); Large/giant congenital melanocytic nevus (ORPHA:626, occasional)
- C1R: Periodontal Ehlers-Danlos syndrome (ORPHA:75392, frequent)
- C1S (complement C1s): Periodontal Ehlers-Danlos syndrome (ORPHA:75392, frequent)
- C4A: Behçet disease (ORPHA:117, frequent)
- CACNA1A: Alternating hemiplegia of childhood (ORPHA:2131, occasional)
- CACNA1D: Primary hyperaldosteronism-seizures-neurological abnormalities syndrome (ORPHA:369929, occasional)
- CALR: Essential thrombocythemia (ORPHA:3318, frequent)
- CASP10: Autoimmune lymphoproliferative syndrome (ORPHA:3261, very rare)
- CBLIF: Congenital intrinsic factor deficiency (ORPHA:332, occasional)
- CCM2: Familial cerebral cavernous malformation (ORPHA:221061, very frequent); cerebral cavernous malformation 1 (OMIM:116860); cerebral cavernous malformation 2 (OMIM:603284)
- CCND1: Von Hippel-Lindau disease (ORPHA:892, occasional)
- CCR1: Behçet disease (ORPHA:117, frequent)
- CD2AP: Hereditary steroid-resistant nephrotic syndrome (ORPHA:656, occasional)
- CD46 (CD46 molecule): HELLP syndrome (ORPHA:244242, frequent)
- CDC73: Parathyroid carcinoma (ORPHA:143, occasional); Hyperparathyroidism-jaw tumor syndrome (ORPHA:99880, occasional)
- CDH23: Prolactinoma (ORPHA:2965, frequent); Cushing disease (ORPHA:96253, occasional); TSH-secreting pituitary adenoma (ORPHA:91347, frequent)
- CDKN1B: Multiple endocrine neoplasia type 1 (ORPHA:652, occasional)
- CDKN2B: Multiple endocrine neoplasia type 1 (ORPHA:652, occasional)
- CFH: HELLP syndrome (ORPHA:244242, frequent)
- CFI: HELLP syndrome (ORPHA:244242, frequent)
- CLCN2: leukoencephalopathy with mild cerebellar ataxia and white matter edema (OMIM:615651, 3/6); Familial hyperaldosteronism type II (ORPHA:404, occasional)
- CLCNKB: Gitelman syndrome (ORPHA:358, very rare)
- CMPK2: Bilateral striopallidodentate calcinosis (ORPHA:1980, frequent)
- CNNM2: renal hypomagnesemia 6 (OMIM:613882, 1/4)
- CNTN2: Familial adult myoclonic epilepsy (ORPHA:86814, occasional)
- COL1A1: Classical Ehlers-Danlos syndrome (ORPHA:287, very rare)
- COL4A3: Hereditary steroid-resistant nephrotic syndrome (ORPHA:656, occasional)
- COL5A1: Classical Ehlers-Danlos syndrome (ORPHA:287, very rare)
- COL5A2: Classical Ehlers-Danlos syndrome (ORPHA:287, very rare)
- COQ8B: Hereditary steroid-resistant nephrotic syndrome (ORPHA:656, occasional)
- CORIN: Preeclampsia (ORPHA:275555, occasional)
- CPT2: Carnitine palmitoyl transferase II deficiency, severe infantile form (ORPHA:228305, frequent)
- CRB2: Hereditary steroid-resistant nephrotic syndrome (ORPHA:656, occasional)
- CST3: autosomal dominant adult-onset leukodystrophy without amyloid angiopathy (OMIM:621214, 1/1)
- CTLA4 (cytotoxic T-lymphocyte associated protein 4): Granulomatosis with polyangiitis (ORPHA:900, occasional)
- CTNNB1: Craniopharyngioma (ORPHA:54595, frequent)
- CTNND2: Familial adult myoclonic epilepsy (ORPHA:86814, occasional)
- CYB5R3: methemoglobinemia due to deficiency of methemoglobin reductase (OMIM:250800)
- CYP11B1: Familial hyperaldosteronism type I (ORPHA:403, occasional)
- CYP11B2: Familial hyperaldosteronism type I (ORPHA:403, occasional)
- DAAM2: Hereditary steroid-resistant nephrotic syndrome (ORPHA:656, occasional)
- DKK1: Arnold-Chiari malformation type I (ORPHA:268882, very frequent)
- DNAI1: primary ciliary dyskinesia 1 (OMIM:244400)
- ELANE (elastase, neutrophil expressed): Cyclic neutropenia (ORPHA:2686, very frequent)
- EMP2: Hereditary steroid-resistant nephrotic syndrome (ORPHA:656, occasional)
- EPM2A: Lafora disease (ORPHA:501, frequent)
- EPOR: primary familial polycythemia due to EPO receptor mutation (OMIM:133100); Primary familial and congenital erythrocytosis (ORPHA:90042, very frequent)
- ERAP1: Behçet disease (ORPHA:117, frequent)
- F8: Moderate hemophilia A (ORPHA:169805, occasional); Severe hemophilia A (ORPHA:169802, occasional)
- FARSB: Rajab interstitial lung disease with brain calcifications 1 (OMIM:613658, 7/7)
- FAS: Autoimmune lymphoproliferative syndrome (ORPHA:3261, very rare); Vogt-Koyanagi-Harada disease (ORPHA:3437, very frequent); Behçet disease (ORPHA:117, frequent)
- FASLG: Autoimmune lymphoproliferative syndrome (ORPHA:3261, very rare)
- FGFR2: Saethre-Chotzen syndrome (ORPHA:794, occasional); Crouzon syndrome (ORPHA:207, occasional)
- FGFR3: Saethre-Chotzen syndrome (ORPHA:794, occasional)
- FLI1: Peripheral primitive neuroectodermal tumor (ORPHA:370348, occasional)
- FLT1: Preeclampsia (ORPHA:275555, occasional)
- GAPVD1: Hereditary steroid-resistant nephrotic syndrome (ORPHA:656, occasional)
- GBA1: Gaucher disease-ophthalmoplegia-cardiovascular calcification syndrome (ORPHA:2072, occasional)
- GCDH (glutaryl-CoA dehydrogenase): Glutaryl-CoA dehydrogenase deficiency (ORPHA:25, frequent)
- GDF3: Isolated Klippel-Feil syndrome (ORPHA:2345, frequent)
- GDF6: Isolated Klippel-Feil syndrome (ORPHA:2345, frequent)
- GNAQ: Sturge-Weber syndrome (ORPHA:3205, frequent)
- GNB2: neurodevelopmental disorder with hypotonia and dysmorphic facies (OMIM:619503, 1/12)
- GPR101: Acromegaly (ORPHA:963, occasional); Chromosome Xq26.3 Duplication Syndrome (OMIM:300942, 4/13)
- HACD1: Congenital fiber-type disproportion myopathy (ORPHA:2020, occasional)
- HELLPAR: HELLP syndrome (ORPHA:244242, frequent)
- HLA-B: Giant cell arteritis (ORPHA:397, very frequent); Behçet disease (ORPHA:117, frequent); Takayasu arteritis (ORPHA:3287, frequent)
- HLA-DPA1: Granulomatosis with polyangiitis (ORPHA:900, occasional)
- HLA-DPB1: Granulomatosis with polyangiitis (ORPHA:900, occasional)
- HLA-DRB1: Giant cell arteritis (ORPHA:397, very frequent); Vogt-Koyanagi-Harada disease (ORPHA:3437, very frequent)
- HTRA1: cerebral arteriopathy, autosomal dominant, with subcortical infarcts and leukoencephalopathy, type 2 (OMIM:616779, 2/11)
- IFIH1: Aicardi-Goutières syndrome (ORPHA:51, occasional)
- IFNGR1 (interferon gamma receptor 1): Behçet disease (ORPHA:117, frequent)
- IL10 (interleukin 10): Behçet disease (ORPHA:117, frequent)
- IL12A: Behçet disease (ORPHA:117, frequent)
- IL12A-AS1: Behçet disease (ORPHA:117, frequent)
- IL12B: Takayasu arteritis (ORPHA:3287, frequent)
- IL23R: Behçet disease (ORPHA:117, frequent)
- INF2: Hereditary steroid-resistant nephrotic syndrome (ORPHA:656, occasional)
- IRAK1: Pediatric systemic lupus erythematosus (ORPHA:93552, occasional)
- IRF3: encephalopathy, acute, infection-induced (herpes-specific), susceptibility to, 7 (OMIM:616532, 1/2)
- ITGA7: Congenital fiber-type disproportion myopathy (ORPHA:2020, occasional)
- JAK2: Familial thrombocytosis (ORPHA:71493, frequent); Polycythemia vera (ORPHA:729, very frequent); primary familial polycythemia due to EPO receptor mutation (OMIM:133100); 1 more
- JAM2: Bilateral striopallidodentate calcinosis (ORPHA:1980, frequent)
- KANK2: Hereditary steroid-resistant nephrotic syndrome (ORPHA:656, occasional)
- KCNA1: episodic ataxia type 1 (OMIM:160120); Episodic ataxia type 1 (ORPHA:37612, frequent)
- KCNJ5: Familial hyperaldosteronism type III (ORPHA:251274, occasional)
- KCNQ2: Self-limited neonatal/infantile epilepsy (ORPHA:140927, occasional)
- KIF23: Congenital dyserythropoietic anemia type III (ORPHA:98870, occasional)
- KIT (KIT proto-oncogene, receptor tyrosine kinase): Systemic mastocytosis with associated hematologic neoplasm (ORPHA:98849, frequent); Cutaneous mastocytoma (ORPHA:79455, occasional)
- KL: tumoral calcinosis, hyperphosphatemic, familial, 3 (OMIM:617994, 1/1)
- KLRC4: Behçet disease (ORPHA:117, frequent)
- KRIT1 (KRIT1 ankyrin repeat containing): Familial cerebral cavernous malformation (ORPHA:221061, very frequent); cerebral cavernous malformation 1 (OMIM:116860)
- KYNU: Hydroxykynureninuria (ORPHA:79155, frequent)
- LAMA5: Hereditary steroid-resistant nephrotic syndrome (ORPHA:656, occasional)
- LIG3: mitochondrial DNA depletion syndrome 20 (mngie type) (OMIM:619780, 5/5)
- LPIN2: Majeed syndrome (ORPHA:77297, frequent)
- LRP5: Osteosclerosis-developmental delay-craniosynostosis syndrome (ORPHA:178377, occasional); autosomal dominant osteopetrosis 1 (OMIM:607634, 2/10)
- LRP6: autosomal dominant osteopetrosis 4 (OMIM:621449, 2/4)
- LRRC7: autosomal dominant intellectual developmental disorder 77 (OMIM:621415, 1/1)
- LSM11: Aicardi-Goutières syndrome (ORPHA:51, occasional)
- LYN: autoinflammatory disease, systemic, with vasculitis (OMIM:620376, 2/2)
- MAGI2: Hereditary steroid-resistant nephrotic syndrome (ORPHA:656, occasional)
- MAOA: Brunner syndrome (OMIM:300615)
- MAP3K20: Congenital fiber-type disproportion myopathy (ORPHA:2020, occasional)
- MARCHF6: Familial adult myoclonic epilepsy (ORPHA:86814, occasional)
- MCAT: optic atrophy 15 (OMIM:620583, 1/1)
- MECR (mitochondrial trans-2-enoyl-CoA reductase): MEPAN syndrome (ORPHA:508093, occasional); Optic Atrophy 16 (OMIM:620629, 2/2)
- MEFV (MEFV innate immunity regulator, pyrin): autosomal recessive familial Mediterranean fever (OMIM:249100); Behçet disease (ORPHA:117, frequent)
- MEN1: Prolactinoma (ORPHA:2965, frequent); Multiple endocrine neoplasia type 1 (ORPHA:652, occasional)
- MEOX1: Isolated Klippel-Feil syndrome (ORPHA:2345, frequent)
- MLX: Takayasu arteritis (ORPHA:3287, frequent)
- MPL: Familial thrombocytosis (ORPHA:71493, frequent); Essential thrombocythemia (ORPHA:3318, frequent)
- MRPS2 (mitochondrial ribosomal protein S2): combined oxidative phosphorylation deficiency 36 (OMIM:617950, 1/2)
- MSX2: craniosynostosis 2 (OMIM:604757, occasional); Enlarged parietal foramina (ORPHA:60015, occasional); parietal foramina 1 (OMIM:168500)
- MT-ATP6: NARP syndrome (ORPHA:644, frequent)
- MT-TL2: Alternating hemiplegia of childhood (ORPHA:2131, occasional)
- MTHFR: Homocystinuria due to methylene tetrahydrofolate reductase deficiency (ORPHA:395, occasional)
- MVK: hyperimmunoglobulinemia D with periodic fever (OMIM:260920, 26/50)
- MYL2: Congenital fiber-type disproportion myopathy (ORPHA:2020, occasional)
- MYO1E: Hereditary steroid-resistant nephrotic syndrome (ORPHA:656, occasional)
- MYORG: Bilateral striopallidodentate calcinosis (ORPHA:1980, frequent)
- NAA60: Bilateral striopallidodentate calcinosis (ORPHA:1980, frequent)
- NAGS: Hyperammonemia due to N-acetylglutamate synthase deficiency (ORPHA:927, occasional)
- NF1: Neurofibromatosis type 1 due to NF1 mutation or intragenic deletion (ORPHA:363700, very rare); 17q11 microdeletion syndrome (ORPHA:97685, frequent)
- NF2: Meningioma (ORPHA:2495, frequent); NF2-related schwannomatosis (OMIM:101000, 2/63)
- NFE2L2: immunodeficiency, developmental delay, and hypohomocysteinemia (OMIM:617744, 2/3)
- NHLRC1: Lafora disease (ORPHA:501, frequent)
- NLRP12: familial cold autoinflammatory syndrome 2 (OMIM:611762, 5/7)
- NLRP3: autosomal dominant nonsyndromic deafness 34 (OMIM:617772); Familial cold urticaria (ORPHA:47045, frequent); Muckle-Wells syndrome (OMIM:191900, 1/1); 1 more
- NOTCH2: Hajdu-Cheney syndrome (ORPHA:955, occasional)
- NOTCH3: autosomal recessive cerebral arteriopathy with subcortical infarcts and leukoencephalopathy 1 (OMIM:621295, 5/16)
- NPHS1: Hereditary steroid-resistant nephrotic syndrome (ORPHA:656, occasional)
- NPHS2: Hereditary steroid-resistant nephrotic syndrome (ORPHA:656, occasional)
- NPPA: Isolated atrial standstill (ORPHA:1344, occasional)
- NR3C1: Cushing disease (ORPHA:96253, occasional)
- NRAS: Large/giant congenital melanocytic nevus (ORPHA:626, occasional)
- NUP107: Hereditary steroid-resistant nephrotic syndrome (ORPHA:656, occasional)
- NUP133: Hereditary steroid-resistant nephrotic syndrome (ORPHA:656, occasional)
- NUP160 (nucleoporin 160): Hereditary steroid-resistant nephrotic syndrome (ORPHA:656, occasional)
- NUP205 (nucleoporin 205): Hereditary steroid-resistant nephrotic syndrome (ORPHA:656, occasional)
- NUP37: Hereditary steroid-resistant nephrotic syndrome (ORPHA:656, occasional)
- NUP85: Hereditary steroid-resistant nephrotic syndrome (ORPHA:656, occasional)
- NUP93: Hereditary steroid-resistant nephrotic syndrome (ORPHA:656, occasional)
- P4HA2: Giant cell arteritis (ORPHA:397, very frequent)
- PAX2: Hereditary steroid-resistant nephrotic syndrome (ORPHA:656, occasional)
- PDCD10: Familial cerebral cavernous malformation (ORPHA:221061, very frequent); cerebral cavernous malformation 1 (OMIM:116860); cerebral cavernous malformation 3 (OMIM:603285, frequent)
- PDGFB: Bilateral striopallidodentate calcinosis (ORPHA:1980, frequent); Meningioma (ORPHA:2495, frequent)
- PDGFRB (platelet derived growth factor receptor beta): Bilateral striopallidodentate calcinosis (ORPHA:1980, frequent)
- PFN1: Paget disease of bone 7 (OMIM:621600, 11/15)
- PIGA: Paroxysmal nocturnal hemoglobinuria (ORPHA:447, frequent)
- PIGT: Paroxysmal Nocturnal Hemoglobinuria 2 (OMIM:615399, 1/1)
- PIK3CA: Meningioma (ORPHA:2495, frequent); Familial cerebral cavernous malformation (ORPHA:221061, very frequent)
- PLCE1: Hereditary steroid-resistant nephrotic syndrome (ORPHA:656, occasional)
- POLG: Recessive mitochondrial ataxia syndrome (ORPHA:94125, frequent)
- POLG2: mitochondrial dna depletion syndrome 16B (neuroophthalmic type) (OMIM:619425, 1/1)
- PRORP: combined oxidative phosphorylation deficiency 54 (OMIM:619737, 1/8)
- PRTN3: Granulomatosis with polyangiitis (ORPHA:900, occasional)
- PTEN: Lhermitte-Duclos disease (ORPHA:65285, very frequent)
- PTPN22: Giant cell arteritis (ORPHA:397, very frequent); Granulomatosis with polyangiitis (ORPHA:900, occasional); Vogt-Koyanagi-Harada disease (ORPHA:3437, very frequent)
- PTPRO: Hereditary steroid-resistant nephrotic syndrome (ORPHA:656, occasional)
- RACGAP1 (Rac GTPase activating protein 1): Congenital dyserythropoietic anemia type III (ORPHA:98870, occasional)
- RAF1: Large/giant congenital melanocytic nevus (ORPHA:626, occasional)
- RAPGEF2: Familial adult myoclonic epilepsy (ORPHA:86814, occasional)
- RASA1: Parkes Weber syndrome (ORPHA:90307, occasional)
- RET (ret proto-oncogene): multiple endocrine neoplasia type 2A (OMIM:171400, 5/54)
- RHOBTB2: Alternating hemiplegia of childhood (ORPHA:2131, occasional)
- RNASEH2A: Aicardi-Goutières syndrome (ORPHA:51, occasional)
- RNASEH2B: Aicardi-Goutières syndrome (ORPHA:51, occasional)
- RNASEH2C (ribonuclease H2 subunit C): Aicardi-Goutières syndrome (ORPHA:51, occasional)
- RNF168: RIDDLE syndrome (ORPHA:420741, occasional)
- RNU7-1: Aicardi-Goutières syndrome (ORPHA:51, occasional)
- RRP12: Bilateral striopallidodentate calcinosis (ORPHA:1980, frequent); Idiopathic Basal Ganglia Calcification 11 (OMIM:621452, 1/1)
- RYR1: Exercise-induced malignant hyperthermia (ORPHA:466650, frequent)
- SAMD12: Familial adult myoclonic epilepsy (ORPHA:86814, occasional)
- SAMHD1: Aicardi-Goutières syndrome (ORPHA:51, occasional)
- SAT1: Pediatric systemic lupus erythematosus (ORPHA:93552, occasional)
- SCN2A: Self-limited neonatal/infantile epilepsy (ORPHA:140927, occasional); Alternating hemiplegia of childhood (ORPHA:2131, occasional)
- SCN5A: Isolated atrial standstill (ORPHA:1344, occasional)
- SDHA: Carney triad (ORPHA:139411, occasional); neurodegeneration with ataxia and late-onset optic atrophy (OMIM:619259, 2/2)
- SDHB: Carney triad (ORPHA:139411, occasional)
- SDHC: Carney triad (ORPHA:139411, occasional)
- SELENON (selenoprotein N): Congenital fiber-type disproportion myopathy (ORPHA:2020, occasional)
- SH2B3: primary familial polycythemia due to EPO receptor mutation (OMIM:133100); Essential thrombocythemia (ORPHA:3318, frequent)
- SLC12A3: Gitelman syndrome (ORPHA:358, very rare)
- SLC19A2: Thiamine-responsive megaloblastic anemia syndrome (ORPHA:49827, very frequent)
- SLC1A3: Alternating hemiplegia of childhood (ORPHA:2131, occasional); Episodic ataxia type 6 (ORPHA:209967, occasional)
- SLC20A2: Bilateral striopallidodentate calcinosis (ORPHA:1980, frequent)
- SLC25A4: mitochondrial DNA depletion syndrome 12B (cardiomyopathic type), autosomal recessive (OMIM:615418, 1/1)
- SLC2A1: dystonia 9 (OMIM:601042); Alternating hemiplegia of childhood (ORPHA:2131, occasional); Classic glucose transporter type 1 deficiency syndrome (ORPHA:71277, frequent); 1 more
- SLC39A14: hyperostosis cranialis interna (OMIM:144755, 5/10)
- SMAD3: Aneurysm-osteoarthritis syndrome (ORPHA:284984, frequent)
- SMARCAL1: Schimke immuno-osseous dysplasia (ORPHA:1830, frequent)
- SMARCB1 (SWI/SNF related BAF chromatin remodeling complex subunit B1): Meningioma (ORPHA:2495, frequent)
- SMARCE1: Meningioma (ORPHA:2495, frequent)
- SMO: Meningioma (ORPHA:2495, frequent)
- SOST (sclerostin): sclerosteosis 1 (OMIM:269500, 1/1); SOST-related sclerosing bone dysplasia (OMIM:239100); craniodiaphyseal dysplasia, autosomal dominant (OMIM:122860, 1/1)
- SOX5: Large/giant congenital melanocytic nevus (ORPHA:626, occasional)
- SPP1: Pediatric systemic lupus erythematosus (ORPHA:93552, occasional)
- SRSF2: Systemic mastocytosis with associated hematologic neoplasm (ORPHA:98849, frequent)
- STAT4: Behçet disease (ORPHA:117, frequent); Pediatric systemic lupus erythematosus (ORPHA:93552, occasional)
- STOX1 (storkhead box 1): Preeclampsia (ORPHA:275555, occasional)
- SUFU: Meningioma (ORPHA:2495, frequent)
- TBC1D8B: Hereditary steroid-resistant nephrotic syndrome (ORPHA:656, occasional)
- TBK1 (TANK binding kinase 1): Herpes simplex virus encephalitis (ORPHA:1930, frequent)
- TERT: Meningioma (ORPHA:2495, frequent)
- TET2: Systemic mastocytosis with associated hematologic neoplasm (ORPHA:98849, frequent); Essential thrombocythemia (ORPHA:3318, frequent)
- TGFB1: Camurati-Engelmann disease (OMIM:131300)
- THPO: Familial thrombocytosis (ORPHA:71493, frequent)
- TICAM1: Herpes simplex virus encephalitis (ORPHA:1930, frequent)
- TLR3: Herpes simplex virus encephalitis (ORPHA:1930, frequent)
- TLR4: Behçet disease (ORPHA:117, frequent)
- TLR7: systemic lupus erythematosus 17 (OMIM:301080, 1/3)
- TNFRSF11A: Paget disease of bone 2, early-onset (OMIM:602080, 1/1)
- TNFRSF1A: TNF receptor 1-associated periodic fever syndrome (OMIM:142680, 17/25)
- TNRC6A: Familial adult myoclonic epilepsy (ORPHA:86814, occasional)
- TOP2B: B-cell immunodeficiency, distal limb anomalies, and urogenital malformations (OMIM:609296, 1/1)
- TP53: Essential thrombocythemia (ORPHA:3318, frequent); Cushing disease (ORPHA:96253, occasional); choroid plexus papilloma (OMIM:260500)
- TPM2: Congenital fiber-type disproportion myopathy (ORPHA:2020, occasional)
- TPM3 (tropomyosin 3): Congenital fiber-type disproportion myopathy (ORPHA:2020, occasional)
- TRAF3 (TNF receptor associated factor 3): Herpes simplex virus encephalitis (ORPHA:1930, frequent)
- TRAF7: Meningioma (ORPHA:2495, frequent)
- TRANK1: Kleine-Levin syndrome (ORPHA:33543, frequent)
- TREX1: Aicardi-Goutières syndrome (ORPHA:51, occasional)
- TRPC6: Hereditary steroid-resistant nephrotic syndrome (ORPHA:656, occasional)
- TTR: amyloidosis, hereditary systemic 1 (OMIM:105210)
- TWIST1 (twist family bHLH transcription factor 1): Saethre-Chotzen syndrome (ORPHA:794, occasional)
- UBAC2: Behçet disease (ORPHA:117, frequent)
- UNC93B1: Herpes simplex virus encephalitis (ORPHA:1930, frequent)
- USP48: Cushing disease (ORPHA:96253, occasional)
- USP8: Cushing disease (ORPHA:96253, occasional)
- VANGL1: familial caudal dysgenesis (OMIM:600145)
- VHL (von Hippel-Lindau tumor suppressor): Chuvash polycythemia (OMIM:263400, 1/1); Von Hippel-Lindau disease (ORPHA:892, occasional)
- VSX1: craniofacial anomalies and anterior segment dysgenesis syndrome (OMIM:614195, 1/3)
- WT1: Hereditary steroid-resistant nephrotic syndrome (ORPHA:656, occasional)
- XPR1: Bilateral striopallidodentate calcinosis (ORPHA:1980, frequent)
- YEATS2: Familial adult myoclonic epilepsy (ORPHA:86814, occasional)
- ZEB2: Large/giant congenital melanocytic nevus (ORPHA:626, occasional)
- ZFHX2: indifference to pain, congenital, autosomal dominant (OMIM:147430)

Genes in whose patients this phenotype was looked for and not seen (3):
- ATP1A2 : alternating hemiplegia of childhood 1 (OMIM:104290, 0/5)
- CMPK2 : Idiopathic Basal Ganglia Calcification 10 (OMIM:621018, 0/3)
- GUK1 : mitochondrial DNA depletion syndrome-21 (OMIM:621071, 0/1)

Further genes annotated to more specific terms (114):
NDP ADAMTS3 ATM MT-ND1 POLD1 NPAT MYD88 PGK1 MT-CO1 MICAL1 TNF NOP56 MT-ND6 MT-TK SLC25A11 SLC6A19 RRM2B P2RY11 ZFTA NFIX SMAD4 TMEM127 PEX11B CTSA CHEK2
CTSH POLE TNFSF4 SQOR STARD7 SDHD SRPX2 MRPL39 TGFBR2 MT-ND5 MT-TF MT-TC SEMA4A MT-CYB MOG KCNJ10 AMACR PPIB MT-TW RAB3A GRIN2A MT-TS1 MT-TL1 MT-CO2 KRAS
CSNK1D LAMB1 MT-ND4 GABRG2 DLST JPH1 GATA2 RPS20 COL4A1 HCRT HLA-DQB1 EDNRA MT-TS2 MLH1 MAX CLTRN GDF2 MT-TV GP9 EPCAM OPA1 MSH2 PRRT2 ADAMTSL1 SPOP
EPAS1 RELN SMAD2 MDH2 TWNK GP1BB BRCA2 COPB1 DNMT3A PLAAT3 MT-TH KCNK18 BMPR1A DNM1L RNASEH1 ACVRL1 JAG1 SDHAF2 ENG MUTYH ACSF3 STIM1 ALPK1 GUK1 KIF1B
LGI1 MSH6 GP1BA PMS1 PMS2 ZNF365 ESR1 MT-CO3 FRMD5 FH HTR1A SH2B1 MT-TQ SCN1A

Identifier: HP:0002315
Synonyms: Headaches
Parent terms: is a Abnormal nervous system physiology
Child terms with annotated genes: Migraine (163); Recurrent paroxysmal headache (32)
